Organism: Mus musculus
Source: miEAA, miRTarBase mature

microRNAs (16):
mmu-miR-669m-5p, mmu-miR-669o-3p, mmu-miR-466h-5p, mmu-miR-669a-3p, mmu-miR-466j, mmu-miR-301b-3p, mmu-miR-19b-3p, mmu-miR-19a-3p, mmu-miR-669n, mmu-miR-669a-3-3p, mmu-miR-541-5p, mmu-miR-223-3p, mmu-miR-129-5p, mmu-miR-466m-5p, mmu-miR-199a-5p, mmu-miR-1188-5p

microRNA set: Rnf11
